microRNA set: ARHGAP12
Species: Homo sapiens
Database: miEAA, NPInter mature

microRNAs (141):
- hsa-miR-101-3p
- hsa-miR-106a-3p
- hsa-miR-106b-3p
- hsa-miR-1197
- hsa-miR-1226-3p
- hsa-miR-1227-3p
- hsa-miR-1237-3p
- hsa-miR-1244
- hsa-miR-125a-3p
- hsa-miR-125b-2-3p
- hsa-miR-1264
- hsa-miR-1271-3p
- hsa-miR-128-3p
- hsa-miR-130a-3p
- hsa-miR-130b-3p
- hsa-miR-133a-3p
- hsa-miR-133b
- hsa-miR-134-5p
- hsa-miR-142-3p
- hsa-miR-144-3p
- hsa-miR-145-3p
- hsa-miR-147a
- hsa-miR-151a-3p
- hsa-miR-154-3p
- hsa-miR-15a-3p
- hsa-miR-15b-3p
- hsa-miR-16-1-3p
- hsa-miR-17-3p
- hsa-miR-181b-3p
- hsa-miR-182-3p
- hsa-miR-185-3p
- hsa-miR-187-3p
- hsa-miR-188-3p
- hsa-miR-18b-3p
- hsa-miR-1911-3p
- hsa-miR-195-3p
- hsa-miR-199a-5p
- hsa-miR-199b-5p
- hsa-miR-19a-3p
- hsa-miR-19b-1-5p
- hsa-miR-204-3p
- hsa-miR-2053
- hsa-miR-20a-3p
- hsa-miR-20b-3p
- hsa-miR-211-3p
- hsa-miR-214-3p
- hsa-miR-214-5p
- hsa-miR-217-5p
- hsa-miR-222-3p
- hsa-miR-223-3p
- hsa-miR-224-5p
- hsa-miR-23c
- hsa-miR-26a-1-3p
- hsa-miR-26a-2-3p
- hsa-miR-27b-3p
- hsa-miR-28-3p
- hsa-miR-29b-2-5p
- hsa-miR-301a-3p
- hsa-miR-301b-3p
- hsa-miR-302a-3p
- hsa-miR-302b-3p
- hsa-miR-302d-3p
- hsa-miR-302e
- hsa-miR-3065-3p
- hsa-miR-30a-3p
- hsa-miR-30d-3p
- hsa-miR-30e-3p
- hsa-miR-3159
- hsa-miR-3163
- hsa-miR-3180-3p
- hsa-miR-329-3p
- hsa-miR-330-3p
- hsa-miR-337-3p
- hsa-miR-33a-3p
- hsa-miR-33b-3p
- hsa-miR-340-5p
- hsa-miR-362-5p
- hsa-miR-365a-3p
- hsa-miR-3666
- hsa-miR-371a-3p
- hsa-miR-372-3p
- hsa-miR-373-3p
- hsa-miR-375-3p
- hsa-miR-376a-3p
- hsa-miR-376b-3p
- hsa-miR-379-3p
- hsa-miR-382-5p
- hsa-miR-424-3p
- hsa-miR-424-5p
- hsa-miR-4262
- hsa-miR-4289
- hsa-miR-4295
- hsa-miR-4326
- hsa-miR-433-3p
- hsa-miR-452-3p
- hsa-miR-454-3p
- hsa-miR-455-3p
- hsa-miR-4644
- hsa-miR-4735-5p
- hsa-miR-486-3p
- hsa-miR-487a-3p
- hsa-miR-493-5p
- hsa-miR-494-3p
- hsa-miR-496
- hsa-miR-497-3p
- hsa-miR-499a-3p
- hsa-miR-5195-3p
- hsa-miR-519a-3p
- hsa-miR-519b-3p
- hsa-miR-519c-3p
- hsa-miR-519d-3p
- hsa-miR-520a-5p
- hsa-miR-520b-3p
- hsa-miR-520c-3p
- hsa-miR-520d-5p
- hsa-miR-520e-3p
- hsa-miR-526b-3p
- hsa-miR-543
- hsa-miR-545-3p
- hsa-miR-548s
- hsa-miR-548t-5p
- hsa-miR-550a-5p
- hsa-miR-551b-3p
- hsa-miR-5590-3p
- hsa-miR-582-3p
- hsa-miR-601
- hsa-miR-616-3p
- hsa-miR-623
- hsa-miR-624-3p
- hsa-miR-651-5p
- hsa-miR-655-3p
- hsa-miR-6835-3p
- hsa-miR-6866-3p
- hsa-miR-770-5p
- hsa-miR-874-3p
- hsa-miR-877-3p
- hsa-miR-889-3p
- hsa-miR-9-5p
- hsa-miR-924
- hsa-miR-93-3p
- hsa-miR-96-5p
